# Alcoholic Liver Diseases

Organism: Homo sapiens
Source: DisGeNET, curated associations
Class: Disease or Syndrome

Associated genes (4):
- PNPLA3 (patatin like domain 3, 1-acylglycerol-3-phosphate O-acyltransferase): score 0.40; CTD; 1 papers
- SPP1 (secreted phosphoprotein 1): score 0.33; CTD; 1 papers
- PPARD (peroxisome proliferator activated receptor delta): score 0.30; CTD; 1 papers
- RBP4 (retinol binding protein 4): score 0.30; CTD; 1 papers

UMLS: C0023896
